# positive regulation of bone resorption

Organism: Gallus gallus
Source: Gene Ontology annotations
Aspect: biological process
Evidence codes: IBA biological aspect of ancestor; IEA electronic annotation; ISS sequence or structural similarity

Any process that activates or increases the frequency, rate or extent of bone resorption.

Genes annotated directly (3):
- SYK (spleen associated tyrosine kinase): involved in, ISS
- TNFRSF11A (TNF receptor superfamily member 11a): involved in, IBA
- A0A8V0YBI2: involved in, IBA

Genes annotated directly: involved in, IEA (6):
ITGB1, DCSTAMP, TNFSF11, DEF8, MC4R, DLK1

Identifier: GO:0045780
Synonyms: up regulation of bone resorption; up-regulation of bone resorption; upregulation of bone resorption
Parent terms: is a regulation of bone resorption; is a positive regulation of multicellular organismal process
Regulates: positively regulates bone resorption
